microRNA set: positive regulation of apoptotic process involved in morphogenesis (GO:1902339)
Species: Mus musculus
Database: miEAA, GO Annotations indirect mature

microRNAs (16):
mmu-miR-146a-5p, mmu-miR-34c-5p, mmu-miR-378a-3p, mmu-miR-92a-2-5p, mmu-miR-34a-3p, mmu-miR-3069-3p, mmu-miR-139-5p, mmu-miR-1941-5p, mmu-miR-146b-5p, mmu-miR-3102-3p, mmu-miR-377-3p, mmu-miR-380-3p, mmu-miR-34a-5p, mmu-miR-511-5p, mmu-miR-3095-3p, mmu-miR-146a-3p
